Hematoma
Homo sapiens, Harmonizome dataset CTD Gene-Disease Associations

Link: http://ctdbase.org/detail.go?type=disease&acc=MESH:D006406
Set type: disease
Association: gene-disease associations by manual literature curation
Measurement: association by literature curation

Genes (63):
S100B, CYP2C9, MPO, IL6, THBS1, CASP3, IL4, CXCL8, PF4, TNF, AGT, CAT, NOS2, F2, ICAM1, ABCB1, CYP2C19, CASP8, VKORC1, CD8A, DUSP1, PRKCB, RAC1, SOD2, EDNRB,
UGT1A1, NCF1, IFNG, AKT1, CYP1A2, CTSD, IL10, BCL2, CXCL12, GFAP, CCL2, SLC22A7, GATA3, VCAM1, CX3CL1, RELA, G3BP1, APP, PON1, TGFB1, FAS, KLF4, BTG1, APOE, FOXO1,
NPPA, EDN1, HMOX1, CCL11, CD151, F2R, TAGLN, DDIT3, VEGFA, HSPA1A, HCK, NFE2L1, HSPB1
